Organism: Homo sapiens
Source: ChEA3 tissue library, lung
Content: genes co-expressed with the factor in samples of this tissue

Co-expressed genes (300):
PRAME, HOXC6, HOXC4, HOXC8, CENPV, PIMREG, HOXC10, B4GALNT1, TUBB2B, HOXA10, HMX3, ADGRB2, CBX2, HOXC11, HOXC5, SEPHS1, CCDC34, HMX2, SSRP1, NXPH4, SCML2, COL11A2, ZWINT, B4GALNT4, EPOP,
EN2, EFNA3, FAM81A, NKX2-5, CNP, CDK5R2, CDH22, CDCA5, SLC10A4, MCM7, INCENP, TWNK, HDAC2, BRSK2, GTSE1, CLPSL2, OGDHL, NUF2, KCNH2, HOXD13, FEN1, ARHGAP11A, TEDC2, MACROH2A2, RP11-834C11.12,
DUSP9, APLP1, MPP2, DPYSL5, DHX9, TIMELESS, SPINDOC, SOX9, ANKRD13B, SCRT2, KIF18B, HPCA, EMILIN3, NCAM1, FAM131C, COL9A3, PARP1, LIN9, LINGO1, PRMT1, UBE2S, UBTF, SEPTIN3, CCNE1, UBA2,
CBX1, TUBB, RCOR2, SYNDIG1, PPM1G, POU2AF2, PELP1, ZBTB12, NUCLEOLIN, AC018641.7, HNRNPF, SEMA6C, YWHAG, CKAP5, DBNDD1, AZGP1P1, PAQR4, TRIM28, MSX2, HTATSF1, LRFN4, PDZD4, FBL, HOXC13, HOXD3,
GPC2, LRRC14B, ASPNAT, RAB39A, CDC25A, NOLC1, ANP32A, TFDP1, NPM3, RUMY4, DDX46, KCNJ4, SMKR1, RCCD1, CENPF, C1QL4, FANCI, RAC3, SAE1, FOXM1, DLX4, PRC1, MEX3A, SOBP, MARCKSL1,
ESPL1, CBX8, BUB1B, BLM, U2AF2, DTL, LMNB1, HNRNPA0, HNRNPA1, NYAP1, TYMS, ANP32E, RUMY1, BCL7A, OLIG1, MESP1, RRM1, DARS2, CHAF1A, HCN3, CCT3, CPLX3, TFAM, ADORA1, PTMS,
CDC25B, SOX12, LZTS1, CDH24, FBXO5, C1QBP, SOWAHA, FNDC5, UBE2T, GPRIN1, KHSRP, BRSK1, CCDC92B, INA, KMT5C, SNRNP200, RASD2, SMC1A, ANO7, SNRPA, DLAT, NRTN, SRSF1, MRPL12, TIGD3,
AMH, EIF3B, GRM2, METTL13, NALF2, JADE3, KIF1A, MAZ, FOXD4L1, SEPTIN14P12, LHX2, PSD2, PHKA1, UBE2QL1, MYT1, CELSR3, UTS2R, UCK2, KIF23, NKAIN1, CCT2, PLK1, MTA2, E2F3, GAREM2,
OVOL3, RPS19, KLHDC8A, TARBP2, AAGAB, AC009336.19, AC152010.1, POU4F3, FBXO41, LDHB, UCHL1, NHLH1, ORC1, VPS37D, ILF3, SAMD1, KPNA2, SPAG5, RP11-496I2.5, CDK1, CDK8, EFTUD2, CRMP1, PDIA2, TICRR,
YBX1, SMARCD1, TSFM, AHCY, DCAF12L1, TOMM40, DDX23, IGKV2OR2-10, ELOVL2, ZNF48, KPNB1, NCAPH, RUMY3, SRRT, KCNA2, FAM169A, GJC3, TMPRSS5, BAZ1B, MRGBP, STRAP, NUP160, EZH2, NONO, HS6ST3,
FKBP4, COCH, PODXL2, RTN4R, MNX1, DHX33, RHBDL3, FH, METAP2, MGAT5B, SRRM5, MDH2, RP1-302G2.5, ARNT2, KIFC1, SRPK3, FANCG, MAPK8IP2, SMIM13, ARHGEF19, NCAPG2, RIPPLY2, CAD, KIF11, HOXA1,
FAM241B, GINS1, EIF5A, CLUH, POU2F3, TPX2, MRPS16, KIF4A, TMEM201, STOML2, SET, HNRNPR, RP4-604G5.3, ALYREF, CCNB2, IPO7, SLC25A13, MCM4, CKAP2L, ZNF285BP, MYBL2, DRD2, MCM2, WDR62, MYPOP

Transcription factor: HOXC9 (homeobox C9)
